# cysteine-type deubiquitinase activity

Organism: Danio rerio
Source: Gene Ontology annotations
Aspect: molecular function
Evidence codes: IBA biological aspect of ancestor; IDA direct assay; IEA electronic annotation; ISS sequence or structural similarity

An thiol-dependent isopeptidase activity that cleaves ubiquitin from a target protein to which it is conjugated.

Genes annotated directly (4):
- mindy3 (MINDY lysine 48 deubiquitinase 3): enables, IEA; ISS
- usp30 (ubiquitin specific peptidase 30): enables, IDA PMID:28945247; IEA; ISS; IBA
- mindy1 (MINDY lysine 48 deubiquitinase 1): enables, IEA; ISS
- desi2 (desumoylating isopeptidase 2): enables, IEA; ISS

Genes annotated directly: enables, IEA (26):
- cyld3 (cylindromatosis (turban tumor syndrome) 3)
- otulinb (OTU deubiquitinase with linear linkage specificity b)
- usp53b (ubiquitin specific peptidase 53b)
- cyld (CYLD lysine 63 deubiquitinase)
- usp7 (ubiquitin specific peptidase 7 (herpes virus-associated))
- lmo7b (LIM domain 7b)
- brcc3 (BRCA1/BRCA2-containing complex, subunit 3)
- josd2 (Josephin domain containing 2)
- usp54a (ubiquitin specific peptidase 54a)
- mindy2 (MINDY lysine 48 deubiquitinase 2)
- zup1 (zinc finger containing ubiquitin peptidase 1)
- usp32 (ubiquitin specific peptidase 32)
- atxn3 (ataxin 3)
- mindy4 (MINDY lysine 48 deubiquitinase 4)
- usp18 (ubiquitin specific peptidase 18)
- mindy4b (MINDY family member 4B)
- usp38 (ubiquitin specific peptidase 38)
- usp53a (ubiquitin specific peptidase 53a)
- alg13 (ALG13 UDP-N-acetylglucosaminyltransferase subunit)
- usp54b (ubiquitin specific peptidase 54b)
- usp9 (ubiquitin specific peptidase 9)
- usp43a (ubiquitin specific peptidase 43a)
- zranb1a (zinc finger, RAN-binding domain containing 1a)
- usp49 (ubiquitin specific peptidase 49)
- usp8 (ubiquitin specific peptidase 8)
- usp15 (ubiquitin specific peptidase 15)

Genes annotated directly: enables, IEA; IBA (31):
- cyld2 (cylindromatosis (turban tumor syndrome) 2)
- cyldl (cylindromatosis (turban tumor syndrome), like)
- otub1b (OTU deubiquitinase, ubiquitin aldehyde binding 1b)
- otud1 (OTU deubiquitinase 1)
- otud4 (OTU deubiquitinase 4)
- otud5b (OTU deubiquitinase 5b)
- otud7a (OTU deubiquitinase 7A)
- otud7b (OTU deubiquitinase 7B)
- tnfaip3 (tumor necrosis factor, alpha-induced protein 3)
- usp10 (ubiquitin specific peptidase 10)
- usp11 (ubiquitin specific peptidase 11)
- usp12b (ubiquitin specific peptidase 12b)
- usp19 (ubiquitin specific peptidase 19)
- usp21 (ubiquitin specific peptidase 21)
- usp22 (ubiquitin specific peptidase 22)
- usp24 (ubiquitin specific peptidase 24)
- usp25 (ubiquitin specific peptidase 25)
- usp28 (ubiquitin specific peptidase 28)
- usp2a (ubiquitin specific peptidase 2a)
- usp2b (ubiquitin specific peptidase 2b)
- usp3 (ubiquitin specific peptidase 3)
- usp31 (ubiquitin specific peptidase 31)
- usp34 (ubiquitin specific peptidase 34)
- usp36 (ubiquitin specific peptidase 36)
- usp4 (ubiquitin specific peptidase 4)
- usp40 (ubiquitin specific peptidase 40)
- usp42 (ubiquitin specific peptidase 42)
- usp43b (ubiquitin specific peptidase 43b)
- usp47 (ubiquitin specific peptidase 47)
- usp5 (ubiquitin specific peptidase 5 (isopeptidase T))
- vcpip1 (valosin containing protein (p97)/p47 complex interacting protein 1)

Genes annotated directly: enables, IEA; ISS; IBA (15):
bap1, otud5a, otud6b, usp12a, usp13, usp16, usp20, usp33, usp37, usp44, usp45, usp46, usp48, yod1, zranb1b

Identifier: GO:0004843
Synonyms: thiol-dependent deubiquitinase; thiol-dependent ubiquitin-specific protease activity; thiol-dependent ubiquitinyl hydrolase activity
Parent terms: is a cysteine-type peptidase activity; is a deubiquitinase activity
